Acanthocheilonema viteae: curated Gene Ontology annotations
Source: UniProt-GOA
Evidence codes: IDA direct assay; ISS sequence or structural similarity

fatty acid binding (molecular function, GO:0005504)
- far-1 (Fatty-acid and retinol-binding protein 1): enables, ISS PMID:12106870

retinol binding (molecular function, GO:0019841)
- far-1: enables, ISS PMID:12106870

extracellular region (cellular component, GO:0005576)
- far-1: located in, IDA PMID:12106870
